Organism: Homo sapiens
Source: miEAA, GO Annotations indirect mature

microRNAs (114):
- hsa-miR-6869-5p
- hsa-miR-10a-5p
- hsa-miR-874-5p
- hsa-miR-4682
- hsa-miR-335-5p
- hsa-miR-4723-3p
- hsa-miR-4533
- hsa-miR-132-3p
- hsa-miR-20a-5p
- hsa-miR-32-5p
- hsa-miR-16-5p
- hsa-miR-195-5p
- hsa-miR-3183
- hsa-miR-766-5p
- hsa-miR-96-5p
- hsa-miR-603
- hsa-miR-4795-5p
- hsa-miR-889-3p
- hsa-miR-15b-5p
- hsa-miR-3138
- hsa-miR-493-3p
- hsa-miR-103a-3p
- hsa-miR-6838-5p
- hsa-miR-8089
- hsa-miR-4303
- hsa-miR-582-5p
- hsa-miR-7153-5p
- hsa-miR-124-3p
- hsa-miR-92a-3p
- hsa-miR-877-3p
- hsa-miR-6769b-3p
- hsa-miR-5089-3p
- hsa-miR-4287
- hsa-miR-942-5p
- hsa-miR-146a-5p
- hsa-miR-3182
- hsa-miR-3907
- hsa-miR-6763-5p
- hsa-miR-1-3p
- hsa-miR-483-3p
- hsa-let-7b-5p
- hsa-miR-20b-5p
- hsa-miR-3135b
- hsa-miR-8485
- hsa-miR-212-3p
- hsa-miR-504-5p
- hsa-miR-27a-3p
- hsa-miR-1227-3p
- hsa-miR-206
- hsa-miR-302a-5p
- hsa-miR-3120-3p
- hsa-miR-328-3p
- hsa-miR-3150a-3p
- hsa-miR-4433a-3p
- hsa-miR-15a-5p
- hsa-miR-93-5p
- hsa-miR-3941
- hsa-miR-127-3p
- hsa-miR-6501-3p
- hsa-miR-4768-3p
- hsa-miR-4685-3p
- hsa-miR-629-3p
- hsa-miR-4700-5p
- hsa-miR-4667-5p
- hsa-miR-1287-5p
- hsa-miR-3175
- hsa-miR-4524b-3p
- hsa-miR-2392
- hsa-miR-17-5p
- hsa-miR-6125
- hsa-miR-1343-5p
- hsa-miR-939-5p
- hsa-miR-2278
- hsa-miR-146b-5p
- hsa-miR-589-3p
- hsa-miR-30a-5p
- hsa-miR-92b-3p
- hsa-miR-149-5p
- hsa-miR-148b-3p
- hsa-miR-497-5p
- hsa-miR-4713-5p
- hsa-miR-106b-5p
- hsa-miR-27a-5p
- hsa-miR-519d-3p
- hsa-miR-182-5p
- hsa-miR-6852-5p
- hsa-miR-329-3p
- hsa-miR-362-3p
- hsa-miR-1252-5p
- hsa-miR-1260b
- hsa-miR-4520-3p
- hsa-miR-6791-5p
- hsa-miR-6825-5p
- hsa-miR-1277-5p
- hsa-miR-4292
- hsa-miR-744-5p
- hsa-miR-6878-5p
- hsa-miR-3928-3p
- hsa-miR-222-5p
- hsa-miR-582-3p
- hsa-miR-10b-5p
- hsa-miR-6885-3p
- hsa-miR-218-5p
- hsa-miR-5692a
- hsa-miR-106a-5p
- hsa-miR-7111-3p
- hsa-miR-424-5p
- hsa-miR-891a-5p
- hsa-miR-6881-3p
- hsa-miR-324-5p
- hsa-miR-101-3p
- hsa-miR-6867-3p
- hsa-miR-16-1-3p
- hsa-miR-3064-3p

microRNA set: cellular response to prostaglandin E stimulus (GO:0071380)
